Organism: Homo sapiens
Source: Rat Genome Database disease ontology annotations
Evidence codes: EXP inferred from experiment; IAGP association of genotype and phenotype; ISS sequence or structural similarity

Genes annotated directly (5):
- FOXG1 (forkhead box G1): EXP from CTD PMID:18627055
- CEP41 (centrosomal protein 41): IAGP from ClinVar PMID:22246503
- LOC126862216: IAGP from ClinVar PMID:28492532
- KIF7 (kinesin family member 7): EXP from CTD PMID:21552264; IAGP from ClinVar; IAGP from OMIM; 11 more
- SHH (sonic hedgehog signaling molecule): IAGP from ClinVar PMID:25741868

Disease: acrocallosal syndrome
A syndrome that is an autosomal recessive disorder, which is characterized by corpus callosum agenesis, polydactyly, multiple dysmorphic features, motor and mental retardation.
Identifier: DOID:9250
Synonyms: ACLS; acrocallosal syndromes; acrocallosal syndrome, Schinzel type; hallux duplication, postaxial polydactyly, and absence of corpus callosum; Schinzel acrocallosal syndrome; Schinzel syndrome 1
Parent terms: is a digenic disease; is a syndrome; is a Agenesis of Corpus Callosum
Child terms with annotated genes: Joubert Syndrome 12 (1)
